# regulation of ventricular cardiac muscle cell action potential

Organism: Sus scrofa
Source: Gene Ontology annotations
Aspect: biological process
Evidence codes: IEA electronic annotation

Any process that modulates the frequency, rate or extent of action potential creation, propagation or termination in a ventricular cardiac muscle cell contributing to the regulation of its contraction. This typically occurs via modulation of the activity or expression of voltage-gated ion channels.

Genes annotated directly: involved in, IEA (8):
CACNA1C CTNNA3 DSC2 DSP JUP PKP2 RYR2 TRPM4

Identifier: GO:0098911
Parent terms: is a regulation of cardiac muscle cell contraction; is a regulation of cardiac muscle cell action potential
Regulates: regulates ventricular cardiac muscle cell action potential
